Disease: Dihydropyrimidinuria
Species: Homo sapiens
Database: Orphanet rare diseases and associated genes
Description: Dihydropyrimidinase (DPD) deficiency is a very rare pyrimidine metabolism disorder with a variable clinical presentation including gastrointestinal manifestations (feeding problems, cyclic vomiting, gastroesophageal reflux, malabsorption with villous atrophy), hypotonia, intellectual deficit, seizures, and less frequently growth retardation, failure to thrive, microcephaly and autism. Asymptomatic cases are also reported. DPD deficiency increases the risk of 5-FU toxicity.
Identifier: ORPHA:38874
Parent terms: is a Disorder of pyrimidine metabolism

Associated genes (1):
- DPYS (dihydropyrimidinase): disease-causing germline mutation(s) (loss of function), PMID:9718352 PMID:20362666
